GO term: Delta14-sterol reductase activity
Species: Dictyostelium discoideum
Database: Gene Ontology annotations
Description: Catalysis of the reaction: NADP+ + 4,4-dimethyl-5-alpha-cholesta-8,24-dien-3-beta-ol = NADPH + H+ + 4,4-dimethyl-5-alpha-cholesta-8,14,24-trien-3-beta-ol.
Identifier: GO:0050613
Synonyms: C-14 sterol reductase activity; D14-sterol reductase activity; sterol C-14 reductase activity
Parent terms: is a oxidoreductase activity, acting on the CH-CH group of donors, NAD or NADP as acceptor
Aspect: molecular function
Evidence codes: IBA biological aspect of ancestor; IEA electronic annotation

Genes annotated directly (2):
- DDB_G0267448 (erg4/erg24 family protein): enables, IEA; IBA
- erg24 (Delta-sterol reductase): enables, IEA
